Organism: Homo sapiens
Source: Enrichr
Each entry lists genes read from a pathway figure of a published paper.

CD86, CD4, FAS, IFNG, CD80, CTLA4 (PMC3269300 F1)
SOST, DKK1, MSC, SMAD6, RUNX2 (PMC3269610 F2)
FDPS, ACLY, LOX, MVD, ACAT3, ACAT2 (PMC2682028 F9)
RASA1, SPRED1, NF1, PTEN, PDCD4, SPRY1, GRB2 (PMC4758903 F1)
FOSL2, BTG2, FOS, PVR, ELL2, KLF4, HSPB1, ATF4 (PMC3270095 F4)
EIF2AK2, NLRP3, HK1, HIF1A, SIRT2 (PMC6526672 F2)
POLA1, YY1, HDAC4, HAND2, SRF, PAX7, UTRN, CDC42 (PMC3271076 F8)
SOX3, BMP4, DAZL, KIT, DND1, BCL6B, FSHR (PMC3271661 F3)
RHEB, BDNF, TSC2, TSC1, PDK1, MTOR (PMC3272624 F1)
GGA3, USP2, OSM, CBL, EGFR, UCHL3 (PMC3272705 F1)
SMAD3, EGR1, SMAD2, SMAD4, CDH1, HGF, GRB2 (PMC3272823 F3)
MYD88, NLRP3, TLR9, IFNAR1, TLR4, IFNAR2, TLR3 (PMC3273665 F2)
MYD88, TRAF6, LBP, CD14, TLR4 (PMC3274456 F3)
GAB2, RHO, NF1, PTEN, EGFR, CDC42 (PMC3274818 F1)
SMAD3, PPM1A, SMAD2, SMAD4, GRB2 (PMC3275500 F1)
EDA, XIAP, FAS, BAX, FADD, EDAR (PMC3275810 F2)
IL21, TH, IL27, IL25, FOXP3 (PMC2453756 F1)
TLR2, GALT, RARA, TLR6, FOXP3 (PMC3276397 F1)
ELOVL1, ELOVL2, ELOVL5, ELOVL3, ELOVL4 (PMC3276472 F1)
UGT2B35, UGT2B36, PNPLA4, LRAT, RPE65, DHRS4, UGT2B7 (PMC4410310 F3)
CD63, GSK3B, APC, LRP6, AXIN2, LRP5, TIMP1 (PMC3277529 F1)
IL22, IL21, IL6, CD4, IL22B, GATA3, FOXP3 (PMC3277712 F1)
DIABLO, BAD, XIAP, HTRA2, FADD, BID (PMC3277752 F2)
BDNF, GAB1, PTEN, GRB2, PDK1 (PMC3278537 F2)
RAD51, BLM, FANCD2, FAT2, BIRC5, ATM, MAD2L1 (PMC3724896 F4)
CARD11, BCL10, CD28, PDK1, MALT1 (PMC3278889 F5)
IL33, CD1D1, DDC, CXCR4, CD207, CD1D (PMC3279601 F1)
PCNA, ERCC1, CPD, XPA, XPC (PMC3279615 F3)
ATF2, JUN, IRF4, FOS, CD28, BATF (PMC7697663 F1)
APC, LRP6, AXIN2, AXIN1, LRP5 (PMC3280691 F1)
TBP, EGF, CP, ELK1, EGFR, SOS1 (PMC3281071 F4)
APP, EGF, NRG1, ADAM10, BACE1 (PMC3281277 F1)
IRS1, RHEB, MLST8, TSC2, TSC1, MTOR (PMC3281571 F1)
ENDOG, CASP9, DIABLO, BCL2, BID (PMC3281591 F4)
UNK, IFNE, RET, MAVS, IRF3, ISG15, IRF7, TANK (PMC3284544 F6)
SMAD3, SMAD2, SMAD4, CDH1, HGF, PTEN (PMC3285038 F2)
MYD88, DAP, FADD, TAB2, JAK2 (PMC3285217 F1)
ACHE, APP, BDNF, APOE, TNF (PMC7401253 F5)
TGFB1, SMAD3, AR, SMAD2, SMAD7 (PMC3285457 F6)
NOTCH1, APC, SMO, HGF, MET (PMC3285553 F3)

Collection: PFOCR Pathways 2023
